Organism: Homo sapiens
Source: Enrichr library Rummagene transcription factors
Set type: gene sets mined from supplementary tables of open-access papers
Resource: https://rummagene.com/

Genes (104):
- AHR (aryl hydrocarbon receptor)
- ANKRD42 (ankyrin repeat domain 42)
- ANO6 (anoctamin 6)
- APP (amyloid beta precursor protein)
- ARHGAP31 (Rho GTPase activating protein 31)
- ATF3 (activating transcription factor 3)
- ATF4 (activating transcription factor 4)
- BLOC1S6 (biogenesis of lysosomal organelles complex 1 subunit 6)
- BLTP2 (bridge-like lipid transfer protein family member 2)
- C8orf44-SGK3 (C8orf44-SGK3 readthrough)
- CCDC88A (coiled-coil and HOOK domain protein 88A)
- CCNJ (cyclin J)
- CCNYL1 (cyclin Y like 1)
- CCNYL2 (cyclin Y like 2 (pseudogene))
- CCNYL3 (cyclin Y like 3 (pseudogene))
- CDC42BPB (CDC42 binding protein kinase beta)
- CERS6 (ceramide synthase 6)
- CES2 (carboxylesterase 2)
- CLPB (ClpB family mitochondrial disaggregase)
- CNTLN (centlein)
- CPED1 (cadherin like and PC-esterase domain containing 1)
- CRYBG3 (crystallin beta-gamma domain containing 3)
- CTIF (cap binding complex dependent translation initiation factor)
- DDX21 (DExD-box helicase 21)
- DELE1 (DAP3 binding cell death enhancer 1)
- DIAPH2 (diaphanous related formin 2)
- DIPK2A (divergent protein kinase domain 2A)
- DNAAF9 (dynein axonemal assembly factor 9)
- DYM (dymeclin)
- EAF1 (ELL associated factor 1)
- EIF2AK4 (eukaryotic translation initiation factor 2 alpha kinase 4)
- EIF4G1 (eukaryotic translation initiation factor 4 gamma 1)
- EIF5 (eukaryotic translation initiation factor 5)
- ERLIN2 (ER lipid raft associated 2)
- FAM135A (family with sequence similarity 135 member A)
- FGD6 (FYVE, RhoGEF and PH domain containing 6)
- FUT4 (fucosyltransferase 4)
- GRK3 (G protein-coupled receptor kinase 3)
- HIC2 (HIC ZBTB transcriptional repressor 2)
- INSR (insulin receptor)
- IRAK1 (interleukin 1 receptor associated kinase 1)
- IRGQ (immunity related GTPase Q)
- KCNC3 (potassium voltage-gated channel subfamily C member 3)
- KCTD20 (potassium channel tetramerization domain containing 20)
- KCTD3 (potassium channel tetramerization domain containing 3)
- KLF11 (KLF transcription factor 11)
- KLF4 (KLF transcription factor 4)
- KLF6 (KLF transcription factor 6)
- KLHL15 (kelch like family member 15)
- LDLRAD3 (low density lipoprotein receptor class A domain containing 3)
- LILRA1 (leukocyte immunoglobulin like receptor A1)
- LILRA2 (leukocyte immunoglobulin like receptor A2)
- LILRA3 (leukocyte immunoglobulin like receptor A3)
- LILRA4 (leukocyte immunoglobulin like receptor A4)
- LILRA6 (leukocyte immunoglobulin like receptor A6)
- LILRB1 (leukocyte immunoglobulin like receptor B1)
- LILRB2 (leukocyte immunoglobulin like receptor B2)
- LILRB5 (leukocyte immunoglobulin like receptor B5)
- LRRC59 (leucine rich repeat containing 59)
- MAFG (MAF bZIP transcription factor G)
- MAPK6 (mitogen-activated protein kinase 6)
- MITF (melanocyte inducing transcription factor)
- MMGT1 (membrane magnesium transporter 1)
- MTDH (metadherin)
- NCEH1 (neutral cholesterol ester hydrolase 1)
- NCOR2 (nuclear receptor corepressor 2)
- NEK4 (NIMA related kinase 4)
- NEU3 (neuraminidase 3)
- NFKBIE (NFKB inhibitor epsilon)
- OCRL (OCRL inositol polyphosphate-5-phosphatase)
- OTUD1 (OTU deubiquitinase 1)
- P2RX7 (purinergic receptor P2X 7)
- PER2 (period circadian regulator 2)
- PLBD2 (phospholipase B domain containing 2)
- PLEKHG2 (pleckstrin homology and RhoGEF domain containing G2)
- POLK (DNA polymerase kappa)
- PPARGC1B (PPARG coactivator 1 beta)
- RAB39A (RAB39A, member RAS oncogene family)
- RBMS2 (RNA binding motif single stranded interacting protein 2)
- RIC1 (RIC1 partner of RAB6A GEF complex)
- RREB1 (ras responsive element binding protein 1)
- SERPINB8 (serpin family B member 8)
- SETD7 (SET domain containing 7, histone lysine methyltransferase)
- SGK1 (serum/glucocorticoid regulated kinase 1)
- SGK3 (serum/glucocorticoid regulated kinase family member 3)
- SLC25A13 (solute carrier family 25 member 13)
- SLC30A9 (solute carrier family 30 member 9)
- SLC36A4 (solute carrier family 36 member 4)
- SNX30 (sorting nexin family member 30)
- SYNE3 (spectrin repeat containing nuclear envelope family member 3)
- TBC1D12 (TBC1 domain family member 12)
- TFRC (transferrin receptor)
- TMTC2 (transmembrane O-mannosyltransferase targeting cadherins 2)
- TPCN1 (two pore segment channel 1)
- TRIM44 (TRIM family member 44)
- TRPS1 (transcriptional repressor GATA binding 1)
- TTC17 (tetratricopeptide repeat domain 17)
- TTC7A (tetratricopeptide repeat domain 7A)
- TTYH3 (tweety family member 3)
- UGGT2 (UDP-glucose glycoprotein glucosyltransferase 2)
- WDR45B (WD repeat domain 45B)
- YPEL2 (yippee like 2)
- ZFHX3 (zinc finger homeobox 3)
- ZNF703 (zinc finger protein 703)

Set: PMC4580625-pone.0138726.s006.xlsx-Immune Molecular modules-RREB1 Mod RREB1
Study: PMC4580625
